# embryonic neurocranium morphogenesis

Organism: Macaca mulatta
Source: Gene Ontology annotations
Aspect: biological process
Evidence codes: IEA electronic annotation

The process in which the anatomical structures of the neurocranium are generated and organized during the embryonic phase. The neurocranium is the portion of the vertebrate skull surrounding the brain.

Genes annotated directly (2):
- HOXA1 (homeobox A1): involved in, IEA
- MTHFD1L (methylenetetrahydrofolate dehydrogenase (NADP+ dependent) 1 like): involved in, IEA

Identifier: GO:0048702
Synonyms: embryonic braincase morphogenesis; embryonic chondrocranium morphogenesis
Parent terms: is a embryonic morphogenesis; part of embryonic cranial skeleton morphogenesis
